microRNA set: Leukemia, Acute
Species: Homo sapiens
Database: miEAA, HMDD precursor

microRNAs (7):
- hsa-let-7b
- hsa-mir-128-1
- hsa-mir-150
- hsa-mir-155
- hsa-mir-181a-2
- hsa-mir-222
- hsa-mir-223
